regulation of amino acid metabolic process
Arabidopsis thaliana, Gene Ontology annotations

Any process that modulates the frequency, rate or extent of the chemical reactions and pathways involving amino acids.

Identifier: GO:0006521
Synonyms: regulation of amino acid metabolism
Parent terms: is a regulation of primary metabolic process
Regulates: regulates amino acid metabolic process
Child terms with annotated genes: negative regulation of amino acid metabolic process (1); positive regulation of amino acid metabolic process (1); regulation of 'de novo' NAD biosynthetic process from L-tryptophan (1); regulation of amino acid biosynthetic process (2); regulation of L-proline catabolic process (1)
Aspect: biological process
Evidence codes: IGI genetic interaction; IMP mutant phenotype; ISS sequence or structural similarity

Genes annotated directly (6):
- nMAT1 (Intron maturase, type II family protein): involved in, IMP PMID:16621844
- VPS34 (vacuolar protein sorting 34): involved in, IMP PMID:25628629
- ACR4 (ACT domain repeat 4): acts upstream of or within, ISS PMID:12481063
- bZIP1 (basic leucine-zipper 1): involved in, IMP PMID:21278122
- GCN2 (protein kinase family protein): involved in, IGI with SGD:S000002691 PMID:12905023
- GDU1 (glutamine dumper 1): involved in, IMP PMID:19704691

Further genes annotated to more specific terms (3):
- ACL (acetone-cyanohydrin lyase)
- AT3G56580 (RING/U-box superfamily protein)
- GLB1 (nitrogen regulatory P-II-like protein)
